non-recombinational interstrand cross-link repair
Schizosaccharomyces pombe, Gene Ontology annotations

Removal of a DNA interstrand crosslink (a covalent attachment of DNA bases on opposite strands of the DNA) and restoration of the DNA by a mechanism that does not involve homologous DNA recombination.

Identifier: GO:0036299
Synonyms: recombination-independent ICL repair; recombination-independent interstrand cross-link repair
Parent terms: is a interstrand cross-link repair
Aspect: biological process
Evidence codes: IMP mutant phenotype

Genes annotated directly (1):
- pli1 (SUMO E3 ligase Pli1): involved in, IMP PMID:24192486
